Organism: Candida albicans SC5314
Source: Gene Ontology annotations
Aspect: biological process
Evidence codes: IBA biological aspect of ancestor; IEA electronic annotation

Genes annotated directly (1):
- ITR1 (myo-inositol transporter): acts upstream of or within, IEA | involved in, IBA

GO term: myo-inositol import across plasma membrane
The directed movement of myo-inositol from outside of a cell, across the plasma membrane and into the cytosol.
Identifier: GO:1904679
Synonyms: myo-inositol import into cell
Parent terms: is a polyol transmembrane transport; is a myo-inositol transport; is a import across plasma membrane
